# ULK4 (unc-51 like kinase 4)

Organism: Homo sapiens
Source: KEA3, prePPI library
Content: binding partners predicted by PrePPI

Interacting proteins (175):
ABL2, AKT1, AKT3, APP, ATM, AURKA, BRAF, BRCA1, BTK, BUB1B, CAMK2A, CAMK2D, CAMKK1, CDK1, CDK13, CDK2, CDK3, CDK4, CDKL2, CDKL3, CHEK1, CHUK, CLK4, CSNK1A1, CSNK1E,
CSNK2A1, CSNK2A3, DAPK1, DAPK2, DAPK3, DCLK2, DMPK, DYRK1A, DYRK1B, EFCAB6, EFCAB7, EGFR, EP300, EPHA10, ERBB2, ERBB3, ERN2, FGFR2, FGFR4, FYN, GRK2, GRK5, GSK3A, GSK3B, HIPK1,
HIPK3, IGF1R, IKBKB, IKBKE, ILK, IRAK1, ITK, JAK1, JAK2, JAK3, KALRN, KSR1, KSR2, LATS1, LATS2, LIMK1, LIMK2, LRRK1, MAK, MAP2K3, MAP2K6, MAP2K7, MAP3K1, MAP3K10, MAP3K11,
MAP3K12, MAP3K2, MAP3K20, MAP3K3, MAP3K4, MAP3K7, MAP3K8, MAP4K1, MAP4K5, MAPK1, MAPK14, MAPK15, MAPKAPK5, MARK2, MARK3, MARK4, MAST4, MASTL, MATK, MYLK, NEK10, NEK11, NEK4, NEK5, NEK9,
NRK, OXSR1, PAK1, PAK2, PAK4, PBK, PDPK1, PHKG2, PKN1, PKN3, PLK1, PLK2, PLK5, PRKAA1, PRKAA2, PRKACA, PRKACB, PRKAR1B, PRKAR2A, PRKCA, PRKCB, PRKCD, PRKCE, PRKCH, PRKCI,
PRKCQ, PRKCZ, PRKD1, PRKD2, PRKD3, PRKG1, PRKG2, PSKH2, RAF1, RIPK1, RIPK3, ROCK1, ROCK2, RPS6KA4, RPS6KB1, RPS6KB2, SGK2, SGK3, SRC, SRPK2, STAT1, STK11, STK26, STK32B, STK32C,
STK33, STK35, STK36, STK4, TEC, TGFBR1, TLK1, TRIB1, TRIB2, TRIB3, TRIM28, TRIO, TSSK1B, TSSK2, TSSK3, TSSK4, TSSK6, TTBK1, TTBK2, UBE2V1, ULK2, WNK2, WNK3, YWHAE, YWHAQ
